Organism: Rattus norvegicus
Source: Alliance of Genome Resources disease annotations
Evidence codes: IEA electronic annotation

Associated genes (1):
- Mitf (melanocyte inducing transcription factor): implicated via orthology, IEA based on MITF (Hsa), Mitf (Mmu)

Disease: Tietz syndrome
A syndrome that is characterized by congenital profound bilateral sensorineural hearing loss and generalized albino-like hypopigmentation of skin, eyes and hair that has material basis in mutation in the MITF gene on chromosome 3p13.
Identifier: DOID:0090002
Synonyms: albinism and complete nerve deafness; albinism-deafness of Tietz; hypopigmentation-deafness of Tietz; TADS; Tietz albinism-deafness syndrome
Parent terms: is a oculocutaneous albinism; is a autosomal dominant disease; is a syndrome; is a Deafness
